Organism: Mus musculus
Source: miEAA, GO Annotations indirect mature

microRNAs (1):
- mmu-miR-124-3p

microRNA set: structural constituent of skin epidermis (GO:0030280)
